Set: IKKalpha-IKKalpha complex
Species: Homo sapiens
Database: Enrichr library Jensen COMPARTMENTS
Set type: proteins located in a subcellular compartment
Resource: http://compartments.jensenlab.org/

Genes (11):
NOTCH3, NFKB2, MAP4K4, NOTCH4, CSF2, IRAK3, PTCRA, BCL2A1, CHUK, TLR2, RELB
